# female breast cancer

Organism: Homo sapiens
Source: Harmonizome dataset DISEASES Text-mining Gene-Disease Association Evidence Scores
Set type: disease
Association: gene-disease associations from automated text-mining of biomedical literature
Measurement: association by text-mining

Genes (111):
BRCA2, ESR1, PGR, BRCA1, ERBB2, CHEK2, FKBP15, CDV3, REM1, AR, TOX3, TP53, PUM1, CYP1A1, ZNF217, COX11, SPAG5, TBX15, EGFR, CTSD, LASP1, ABCC11, PRAMEF20, CD6, STN1,
GSTT2, GSTT2B, RPA2, KLHL21, AGAP2, PHB1, TRAF4, CYP2D7, WDHD1, PALB2, YWHAH, RAD51, CYP2D6, HOXD10, CCND1, EMSY, FGFR2, GSTT4, GSTT1, COMT, ERCC4, CA9, ADH1B, ATM, DBR1,
CYP1B1, ESR2, SPA17, GSTA1, GATA5, XRCC1, SHB, SLIT2, KLK3, ERCC5, APEX1, WASF3, ERCC2, TLX3, PPM1D, NBL1, ALDH3A1, KRT5, ALDH2, GSTA3, HES2, GSTA2, GSTA4, GRB7, TAF8,
UGT2B7, CDKN1B, MAP3K20, IGFBP6, MATN3, CDC6, MTR, GSTP1, GSTM1, CA12, CAT, ADAM9, ADH4, DCC, RASSF1, SHMT1, CD27, MAP2K4, GSTM3, PMS2, FOLH1, TGFB2, NOVA2, NR1I3, RARB,
NAA50, GPX1, PTEN, BUB1B, HES5, TFAP2A, HSPB7, HSPA5, TCF4, MGAT4C, VDR
